Organism: Homo sapiens
Source: Enrichr library Rummagene kinases
Set type: gene sets mined from supplementary tables of open-access papers
Resource: https://rummagene.com/

Genes (33):
- AATF (apoptosis antagonizing transcription factor)
- ABCG2 (ATP binding cassette subfamily G member 2 (JR blood group))
- ACP5 (acid phosphatase 5, tartrate resistant)
- ADA (adenosine deaminase)
- AGT (angiotensinogen)
- ARG2 (arginase 2)
- CLEC7A (C-type lectin domain containing 7A)
- CTSS (cathepsin S)
- CYBA (cytochrome b-245 alpha chain)
- CYBB (cytochrome b-245 beta chain)
- DMD (dystrophin)
- EDN1 (endothelin 1)
- FYN (FYN proto-oncogene, Src family tyrosine kinase)
- GNAI2 (G protein subunit alpha i2)
- GNAI3 (G protein subunit alpha i3)
- GSTP1 (glutathione S-transferase pi 1)
- HIF1A (hypoxia inducible factor 1 subunit alpha)
- ITGAM (integrin subunit alpha M)
- ITGB2 (integrin subunit beta 2)
- MAOB (monoamine oxidase B)
- MOCOS (molybdenum cofactor sulfurase)
- NCF1 (neutrophil cytosolic factor 1)
- NCF1B (neutrophil cytosolic factor 1B (pseudogene))
- NCF1C (neutrophil cytosolic factor 1C (pseudogene))
- NLRP3 (NLR family pyrin domain containing 3)
- NOS3 (nitric oxide synthase 3)
- PRKCD (protein kinase C delta)
- RIPK3 (receptor interacting serine/threonine kinase 3)
- SOD1 (superoxide dismutase 1)
- SOD2 (superoxide dismutase 2)
- STAT3 (signal transducer and activator of transcription 3)
- SYK (spleen associated tyrosine kinase)
- TYROBP (transmembrane immune signaling adaptor TYROBP)

Gene set: PMC8222321-41598 2021 89451 MOESM1 ESM.docx-5-ROS Generation ROS1
Study: PMC8222321
